Organism: Homo sapiens
Source: GenCC gene-disease validity submissions

Genes (1):
- SLC12A1 (solute carrier family 12 member 1): strong (autosomal recessive, Labcorp Genetics (formerly Invitae)) PMID:8640224 PMID:9585600; strong (autosomal recessive, PanelApp Australia) PMID:8640224 PMID:9355073; definitive (autosomal recessive, Natera); supportive (autosomal recessive, Orphanet) PMID:28095294

Disease: Bartter disease type 1
Identifier: MONDO:0100344
